Bevacizumab
Homo sapiens, Harmonizome dataset DrugBank Drug Targets

Link: http://www.drugbank.ca/drugs/DB00112
Set type: drug
Association: protein-drug associations by manual literature curation
Measurement: association by literature curation

Genes (11):
- C1QA (complement C1q A chain)
- C1QB (complement C1q B chain)
- C1QC (complement C1q C chain)
- C1R (complement C1r)
- FCGR1A (Fc gamma receptor Ia)
- FCGR2A (Fc gamma receptor IIa)
- FCGR2B (Fc gamma receptor IIb)
- FCGR2C (Fc gamma receptor IIc (gene/pseudogene))
- FCGR3A (Fc gamma receptor IIIa)
- FCGR3B (Fc gamma receptor IIIb)
- VEGFA (vascular endothelial growth factor A)
